# regulation of transcription from RNA polymerase I promoter (GO:0006356)

Organism: Saccharomyces cerevisiae
Source: YeastEnrichr library GO Biological Process 2018
Set type: genes annotated to a Gene Ontology biological process

Genes (28):
- HMO1 (Hmo1p)
- NAN1 (Nan1p)
- UTP8 (Utp8p)
- CTK2 (Ctk2p)
- RIO1 (protein kinase RIO1)
- UME1 (Ume1p)
- CKA2 (casein kinase 2 catalytic subunit CKA2)
- CKA1 (casein kinase 2 catalytic subunit CKA1)
- SIN3 (transcriptional regulator SIN3)
- DHR2 (RNA helicase)
- CTK3 (Ctk3p)
- UTP10 (snoRNA-binding rRNA-processing protein UTP10)
- HPR1 (Hpr1p)
- UTP5 (Utp5p)
- PHO23 (Pho23p)
- THO2 (Tho2p)
- UTP4 (small subunit rRNA maturation protein UTP4)
- RXT3 (Rxt3p)
- UTP9 (Utp9p)
- RPD3 (histone deacetylase RPD3)
- CKB1 (casein kinase 2 regulatory subunit CKB1)
- TAP42 (Tap42p)
- SAP30 (Sap30p)
- CTK1 (cyclin-dependent serine/threonine protein kinase CTK1)
- SNF6 (Snf6p)
- SCH9 (serine/threonine protein kinase SCH9)
- UTP15 (snoRNA-binding rRNA-processing protein UTP15)
- CKB2 (casein kinase 2 regulatory subunit CKB2)
